Gene set: artery morphogenesis (GO:0048844)
Species: Danio rerio
Database: FishEnrichr library GO Biological Process GeneRIF
Set type: genes linked to the term through PubMed papers that mention both

Genes (12):
cfap53, gspt1l, irf8, LOC101885606, rnf213a, rspo1, spi1b, svep1, vegfaa, vegfc, vegfd, wnt16
